polyamine binding
Mus musculus, Gene Ontology annotations

Binding to a polyamine, an organic compound containing two or more amino groups.

Identifier: GO:0019808
Parent terms: is a amine binding
Child terms with annotated genes: spermidine binding (2); putrescine binding (2)
Aspect: molecular function
Evidence codes: NAS non-traceable author statement

Complexes and other annotated entities (3):
- Inward rectifying potassium channel complex, Kir6.2-SUR2B: enables, NAS PMID:20086079
- Inward rectifying potassium channel complex, Kir6.2-SUR1: enables, NAS PMID:20086079
- Inward rectifying potassium channel complex, Kir6.2-SUR2A: enables, NAS PMID:20086079

Further genes annotated to more specific terms (4):
Amd1, Amd2, Sat1, Satl1
